# negative regulation of T cell mediated cytotoxicity

Organism: Rattus norvegicus
Source: Gene Ontology annotations
Aspect: biological process
Evidence codes: ISO sequence orthology; ISS sequence or structural similarity

Any process that stops, prevents, or reduces the rate of T cell mediated cytotoxicity.

Genes annotated directly (7):
- Ceacam1 (CEA cell adhesion molecule 1): involved in, ISS; ISO
- Il7r (interleukin 7 receptor): acts upstream of or within, ISO
- Klrc1 (killer cell lectin like receptor C1): involved in, ISO
- Klrd1 (killer cell lectin like receptor D1): involved in, ISS; ISO
- Ppp3cb (protein phosphatase 3 catalytic subunit beta): acts upstream of or within, ISO
- Ptprc (protein tyrosine phosphatase, receptor type, C): involved in, ISS; ISO
- RT1-M3-1 (RT1 class Ib, locus M3, gene 1): involved in, ISO

Further genes annotated to more specific terms (2):
Nckap1l, Muc4

Identifier: GO:0001915
Synonyms: down regulation of T cell mediated cytotoxicity; down-regulation of T cell mediated cytotoxicity; downregulation of T cell mediated cytotoxicity; negative regulation of T cell mediated apoptosis; negative regulation of T cell mediated cell death; negative regulation of T cell mediated cell killing
Parent terms: is a negative regulation of leukocyte mediated cytotoxicity; is a regulation of T cell mediated cytotoxicity; is a negative regulation of T cell mediated immunity
Regulates: negatively regulates T cell mediated cytotoxicity
Child terms with annotated genes: negative regulation of T cell mediated cytotoxicity directed against tumor cell target (1); negative regulation of cytotoxic T cell degranulation (2)
